Excitatory neuron, Entorhinal cortex
Homo sapiens, CellMarker 2.0

Cell Ontology: CL:0008030
Papers: Molecular characterization of selectively vulnerable neurons in Alzheimer's disease. Nature neuroscience 2021 (PMID 33432193)
Tissue: Entorhinal cortex
Condition: normal

Marker genes (2):
- SLC17A7 (solute carrier family 17 member 7): experiment (PMID 33432193)
- RORB (RAR related orphan receptor B): experiment (PMID 33432193)
